# protein refolding

Organism: Caenorhabditis elegans
Source: Gene Ontology annotations
Aspect: biological process
Evidence codes: IBA biological aspect of ancestor; IEA electronic annotation

The process carried out by a cell that restores the biological activity of an unfolded or misfolded protein, using helper proteins such as chaperones.

Genes annotated directly (1):
- hsp-60 (Chaperonin homolog Hsp-60, mitochondrial;Heat shock protein 60): involved in, IEA

Genes annotated directly: involved in, IBA (28):
dnj-12, dnj-19, F11F1.1, F44E5.4, F44E5.5, hsp-1, hsp-12.1, hsp-12.2, hsp-12.3, hsp-12.6, hsp-16.1, hsp-16.11, hsp-16.2, hsp-16.20, hsp-16.21, hsp-16.41, hsp-16.48, hsp-16.49, hsp-17, hsp-25, hsp-3, hsp-4, hsp-43, hsp-6, hsp-70,
sip-1, Y55F3BR.6, ZK1128.7

Identifier: GO:0042026
Parent terms: is a protein folding
